microRNA set: negative regulation of cytoskeleton organization
Species: Mus musculus
Database: miEAA, miRPathDB GO Biological process mature

microRNAs (9):
- mmu-miR-1306-5p
- mmu-miR-142a-5p
- mmu-miR-186-5p
- mmu-miR-1a-3p
- mmu-miR-206-3p
- mmu-miR-222-3p
- mmu-miR-466b-5p
- mmu-miR-466c-5p
- mmu-miR-466o-5p
